cardiac right atrium morphogenesis
Rattus norvegicus, Gene Ontology annotations

The process in which the right cardiac atrium is generated and organized.

Identifier: GO:0003213
Parent terms: is a cardiac atrium morphogenesis
Aspect: biological process
Evidence codes: IEA electronic annotation; ISO sequence orthology

Genes annotated directly (2):
- Notch1 (notch receptor 1): involved in, IEA; ISO
- Shox2 (SHOX homeobox 2): involved in, ISO
